Organism: Homo sapiens
Source: Harmonizome dataset Pathway Commons Protein-Protein Interactions
Set type: interacting protein
Association: protein-protein associations from low-throughput or high-throughput protein-protein interaction data
Measurement: association by data aggregation

Genes (540):
A1CF ABCF1 ABT1 ACLY ACOT9 ADD1 ADD3 AIMP1 AIMP2 AKAP8 ALYREF AP2A1 APEX1 API5 APP ARID3A ARID3B ARRB1 ASCC3 ASF1A ASPH ATIC AUH BCAS2 BCLAF1
BUD23 BYSL C19orf53 CAPRIN1 CCAR1 CCDC124 CCDC59 CCT2 CCT3 CCT4 CCT5 CCT6A CCT7 CDC5L CELF1 CENPV CHCHD1 CIRBP CKAP5 CLPB CMAS CNBP CNP COBLL1 CPSF1
CPSF2 CPSF6 CPSF7 CSDE1 CSNK2A1 CSNK2B CSTF2 CTNND1 CWF19L1 DARS1 DAZAP1 DBR1 DDB1 DDB2 DDX1 DDX17 DDX18 DDX21 DDX39B DDX3X DDX3Y DDX42 DDX46 DDX47 DDX5
DDX54 DDX55 DDX6 DECR1 DECR2 DHRS2 DHX15 DHX16 DHX38 DHX9 DIS3 DKC1 DNAH1 DNAJC9 DPY30 DRG1 DTYMK DUS3L EEF1E1 EFTUD2 EHHADH EIF2AK2 EIF2S1 EIF2S2 EIF2S3
EIF3A EIF3B EIF3C EIF3D EIF3E EIF3F EIF3L EIF4A1 EIF4B EIF4E EIF4G1 EIF4H EIF5B ELANE ELAVL1 EMG1 EML4 EPB41L2 EPRS1 ERI1 ESF1 ESRP2 EWSR1 EXOSC4 EXOSC6
F10 F3 F7 FARP1 FASTKD2 FBL FEN1 FHOD1 FN1 FOXK1 FUBP1 FUBP3 FUS FXR1 G3BP1 G3BP2 GAR1 GEMIN5 GLUD1 GPKOW GRB7 GRSF1 GRWD1 GTF2B GTF2E1
GTF2E2 GTF2I GTPBP1 GTPBP10 GUF1 H1-0 H1-10 H1-2 H1-4 H1-5 H3-3A H4C6 HADHB HARS1 HARS2 HDLBP HEXIM1 HEXIM2 HKDC1 HMGA1 HMGA2 HMGB1 HMGB2 HMGB3 HNF1A
HNF4A HNRNPA0 HNRNPA1 HNRNPA2B1 HNRNPA3 HNRNPAB HNRNPD HNRNPDL HNRNPF HNRNPH1 HNRNPH2 HNRNPH3 HNRNPK HNRNPL HNRNPLL HNRNPM HNRNPR HNRNPU HS2ST1 HSDL2 HSPA1B HSPA8 HSPA9 IARS1 IGF2BP1
IGF2BP2 IGF2BP3 IK ILF2 ILF3 IMP3 IMPDH2 KARS1 KHDRBS1 KHSRP KIFC1 KPNA2 KPNB1 LAD1 LARP1 LARS1 LDHA LIG3 LIN28B LONP1 LRPPRC LRRC47 LRRC59 LSM1 LSM14A
LSM14B LSM2 LSM3 LSM6 LSM7 LUC7L LUC7L2 LUC7L3 LYZ MACF1 MAP4 MAP4K4 MARCKS MARCKSL1 MARK2 MARS1 MATR3 MCM3 MCM5 ME2 METTL1 METTL16 MGME1 MICU1 MMP1
MMP12 MMP7 MMP8 MMP9 MOGS MORF4L2 MPG MPHOSPH10 MRM1 MRPL11 MRPL22 MRPS12 MRPS2 MRPS23 MRPS9 MSH2 MSH3 MSH6 MTDH MTREX MYBBP1A NAA38 NARS1 NARS2 NELFA
NELFB NELFCD NFAT5 NFATC2IP NME1 NME2 NMT1 NOA1 NOB1 NOC4L NOLC1 NONO NOP56 NOP9 NPLOC4 NSUN2 NSUN4 NUCLEOLIN NUDT21 NXF1 P4HB PABPN1 PARP1 PARP2 PBXIP1
PCBP1 PCBP2 PDF PECR PEG10 PEG3 PES1 PGD PIP4K2A PLK1 PLOD1 PLRG1 PNKP POLD1 POLDIP3 POLG POLR1C POLR2B POLR2C POLR2E POLR2H POLR3A POLR3B POLR3C POLR3D
POLR3E POLR3F POLR3H POLRMT POP1 POP4 POP5 POU2F1 PPP1CA PPP1R10 PRKCI PRKDC PRMT1 PRP4K PRPF19 PRPF31 PRPF6 PRPF8 PRRC2A PRSS3 PSPC1 PTBP1 PUF60 PUS1 PUS7
QARS RAMAC RARS1 RBM10 RBM12 RBM14 RBM15 RBM19 RBM27 RBM3 RBM39 RBM42 RBMX RCC1 RECQL REPIN1 RFC1 RFC2 RFC3 RFC4 RFC5 RNMT RPA1 RPA2 RPA3
RPL17 RPL19 RPL22 RPL23 RPL23A RPL24 RPL26 RPL26L1 RPL27A RPL3 RPL31 RPL32 RPL35 RPL36A RPL38 RPL5 RPL8 RPN1 RPP30 RPP38 RPS10 RPS11 RPS12 RPS13 RPS14
RPS15A RPS17 RPS18 RPS2 RPS23 RPS24 RPS25 RPS26 RPS27 RPS28 RPS29 RPS3 RPS3A RPS4X RPS4Y1 RPS4Y2 RPS6 RPS7 RPS8 RPS9 RPUSD2 RRP12 RSL1D1 RTCA RTCB
RTRAF RUVBL1 RXRB SAP18 SART1 SCAF4 SDAD1 SERBP1 SET SF3A1 SF3A3 SF3B1 SF3B2 SF3B3 SF3B5 SFPQ SGPL1 SLIRP SMARCA5 SMARCAL1 SMARCC1 SMU1 SMURF2 SND1 SNRNP200
SNRNP70 SNRPA SNRPA1 SNRPB2 SNRPC SNRPD1 SNRPD2 SNRPD3 SNRPE SON SOX9 SPATS2L SREK1 SRP14 SRP9 SRPRA SRRT SRSF1 SRSF11 SRSF2 SRSF3 SRSF4 SRSF5 SRSF6 SRSF7
SRSF9 SSB SSBP1 STAU1 STRAP STRBP SUB1 SUPT5H SUPV3L1 SYNCRIP TAF15 TARDBP TARS2 TBL2 TCP1 TFAM TFB2M THBS1 THRAP3 THUMPD1 TIA1 TIAL1 TJP1 TJP2 TMEM214
TOP1 TOX4 TRA2B TRIM25 TRIM28 TRIM56 TRMT112 TRMT2A TRMT6 TRMT61A TSLIG2 TSLIG3A TSLIG3B TSLIG3C TSN TSR1 TUBA1C TUBB U2AF1 U2AF2 U2SURP UBAP2L UHRF1 USP10 USP39
USP7 VARS2 XRCC1 XRCC5 XRCC6 XRN2 YBX1 YBX3 YTHDF2 ZC3H15 ZC3H4 ZC3HAV1 ZFP91 ZNF787 ZRANB2

Gene set: TFPI
tissue factor pathway inhibitor (lipoprotein-associated coagulation inhibitor). This gene encodes a protease inhibitor that regulates the tissue factor (TF)-dependent pathway of blood coagulation. The coagulation process initiates with the formation of a factor VIIa-TF complex, which proteolytically activates additional proteases (factors IX and X) and ultimately leads to the formation of a fibrin clot. The product of this gene inhibits the activated factor X and VIIa-TF proteases in an autoregulatory loop. The encoded protein is glycosylated and predominantly found in the vascular endothelium and plasma in both free forms and complexed with plasma lipoproteins. Several alternatively spliced transcript variants of this gene have been described, but the full-length nature of some of these variants has not been confirmed. [provided by RefSeq, Jul 2008] (NCBI Entrez Gene Database, 7035)
Link: http://www.ncbi.nlm.nih.gov/gene/7035
